# proteinalpha

Organism: Homo sapiens
Source: Harmonizome dataset GeneRIF Biological Term Annotations
Set type: biological term
Association: gene-biological term associations from literature-supported statements describing functions of genes
Measurement: association by literature curation

Genes (8):
ADIPOQ GJA8 BACE1 AKT1 GSK3B CEBPA APP FAP
